Organism: Homo sapiens
Source: Harmonizome dataset TargetScan Predicted Nonconserved microRNA Targets
Set type: microRNA
Association: target gene-microRNA associations predicted using nonconserved miRNA seed sequences
Measurement: association by computational motif search

Genes (500):
SLC39A8, CNOT7, IRF8, UTP23, GPC5, CATSPERE, UNC45B, C1orf174, TMEM167A, TMEM183BP, TUBB, ANGPTL7, DCPS, MTFR1, MKX, POLI, PRSS37, LIN9, ATP10D, TJP1, COPS4, ILF2, LYSMD3, C15orf40, LAMB4,
OPN5, TESC, KRT37, TRNAU1AP, KLHDC3, ZNF286A, ATRX, TET3, TMEM43, HMGCS1, CNDP1, ZNF286B, C9orf40, UBAP2, C6orf15, RFC5, HEXA, ETV7, HLA-DQA1, DNAAF3, PWWP3B, STK33, SMCO4, ENTPD3, CYP4F11,
PTPN18, TBC1D26, SLC25A38, ADAM10, CCDC74A, PDZD2, PATE2, CBLIF, GLIPR1L2, EPPIN, SKIC3, WBP2NL, LITAF, SRD5A3, CCDC74B, SMNDC1, NLGN4Y, TMEM183A, OR7D2, THRB, ERP27, PPIL4, ADSS1, ZNF22-AS1, HLTF,
XKR9, KIF1B, RABIF, STOML3, ATP6V1G2, NLRX1, HMGCS2, TCF20, COL22A1, ARLN, ARNT, ENTREP2, RNF168, LOC100130705, SMIM19, HAS1, MSR1, GRHL2, CD96, UBE2B, PIKFYVE, GATAD1, PABIR3, RGS7, PCLO,
RNF39, MYL9, LYSMD1, SYNPO2L, BMP8B, DDX10, NOL6, TMEM242, PABPC4, HECW2, IRF2BP2, SPOPL, DOP1B, FCGR1A, PPM1K, SUFU, MIA3, SPECC1, LMTK2, ADAM19, ARHGEF2, ZNF665, BORCS7, F13A1, F8,
RUBCN, TCAIM, CREG2, KLHL42, GPR183, RAB3D, MPP7, DGKE, UNC5CL, ATP12A, FXN, AKAIN1, HLA-DOB, HEG1, CXCR6, OTUD7B, CNDP2, FAM180A, TOP2A, CD1C, SPAG1, ZNF567, ZBTB6, PRDM16, DCAF10,
ASPH, RAP2B, SLC25A43, KLRF1, B3GALT2, NSF, GPATCH8, SET, SH3BGRL2, ACAD10, CIRSR, DDI1, AQP11, ZNF541, GLOD5, HLA-DQA2, STX11, ALG2, MMD2, FBXW10B, NUP98, PLA2G4D, JAK2, SRP72, WDR36,
TMLHE, GCN1, LRRN2, ERBB4, CCDC125, EIF3I, CCDC144NL, COX18, PLK3, CACTIN, SMLR1, FBXO42, MKRN2, CBFB, DDX23, PCYOX1L, ZFP30, SETDB1, FYB1, UCK2, POLR1G, MBNL2, DAZ3, DAZ2, DAZ1,
TMEM141, DAZ4, FOXQ1, N4BP2L1, FUBP3, MTG1, CCSER2, LSM8, PKD2, CNP, SIK3, GLRA3, DCTD, LHX2, RBMXL3, GCFC2, DNER, ZNF652, ZNF561, ALDH8A1, BEX4, RAB29, CAPZA1, C20orf202, DENND2C,
FAM149A, PTGFR, KRTAP4-11, RBBP9, SLC17A8, JDP2, FABP5, TNFSF13B, OR51E1, RNF6, DYNLT5, FGF1, RBPMS, DAZL, CCR1, MS4A3, CCDC121, ZNF548, SULT2A1, ZNF470, SHISA3, SH2D4B, BCDIN3D, COPZ1, COG5,
CDRT4, TVP23C-CDRT4, SESN1, CDK17, CEP164, ANKRD34B, FAM222B, VIT, NEUROD4, PLCL2, EARS2, HSPA13, DIPK1A, ZC3H12D, SH3RF3, HECW1, NIT2, CCR7, SPATA22, GIT2, PCSK6, DBX2, VPS13C, PHF8, VBP1,
UBASH3B, RNF38, DSC2, STARD13, BBOX1, SPAG5, ZNF705A, GXYLT1, CDH3, PSMB2, GPR4, CD1A, RBMXL1, COLQ, ANGPTL2, RAB8A, FAM149B1, YWHAQ, NFIA, ASB10, CERS3, RNF4, DNAJC11, SPINK8, ZNF841,
TXNDC17, CENPM, IST1, TLCD5, ZNF251, ANKS4B, AHI1, TNPO1, CDRT15P3, MILR1, CEP162, PELO, BRWD3, PLA2G2F, LINC03124, FLRT3, NDUFB3, ZNF621, ECPAS, ELL, SVBP, ABHD5, MAPK10, CRIPTO, LEP,
CSRNP1, LGSN, HMGCL, SDF2, PLAUR, TCOF1, HEPHL1, SH3PXD2A, NDUFAF5, IQSEC1, DEFA5, XAGE2, RGL1, POU2F3, PAIP2, ECHDC3, OAS2, DLX3, SMARCA5, B3GALNT1, ZNF571, ZNF616, ZNF705D, ELOVL6, SMCHD1,
STAC, ISOC1, NUBPL, IAPP, MCHR1, KRTAP22-2, ENPP5, ARMC3, ZIC5, PRSS16, CLEC12B, PSAPL1, TMEM268, MED29, PDE4C, DCHS2, APOC4, KLHL4, COPS7B, LCT, ERICH3, ABHD17B, ERP44, TIMM50, TRIM40,
ACTR3, NDUFB5, RETREG2, XPO4, RO60, MUC4, TBX15, NME9, DIXDC1, PNMA2, LRRC1, VSTM4, CACNB4, FAHD1, EMB, ZDHHC3, CLN5, RASAL2, ANAPC7, INHBC, GALNT6, GALNT1, MASP1, PLS3, MPHOSPH9,
GPRC5B, IRAG1, HPS1, NOL10, XKR5, ZNF875, PLN, EPB41L4B, BTN2A1, ZNF687, HSPB7, RABL3, C6, MMD, PDGFC, ABCD4, SNX16, SDC4, GLYR1, CRIP3, COL10A1, CXCL8, MON2, ZNF555, MSI2,
ARHGAP30, MED21, RHOQ, STEAP2, NCOA5, RCL1, ATP13A3, RND3, TRIP6, PMF1, ZNF473, PCDH7, CCDC117, FABP2, PSMD1, KPRP, ZNF335, RMDN1, LSM3, IL17RD, LCORL, RBM26, MFSD8, FANCD2, CRYZ,
AGR2, RAB11FIP1, IRX5, PTPN7, HTN3, CCNYL1, GREM2, DSCR4, BTBD10, ZNF562, ANAPC13, QTMAN, KIAA1210, MYO1B, GJA3, LRP6, PDE12, AP2B1, HSPE1, NXPH1, EPHB1, IFI27, LYZ, DEGS1, ZNF75A,
ZNF281, PDE1C, BMP2, CFAP251, AP5M1, CYP4V2, SECISBP2L, CLEC5A, AKTIP, SP100, ESS2, PPP2R5A, ZKSCAN7, PITPNM2, FAM114A2, SOD2, RASGRP4, HTN1, OLFM3, TYW3, MSANTD3, APAF1, SLFN5, MED23, LPP

Set: hsa-miR-1270
microRNA 1270. microRNAs (miRNAs) are short (20-24 nt) non-coding RNAs that are involved in post-transcriptional regulation of gene expression in multicellular organisms by affecting both the stability and translation of mRNAs. miRNAs are transcribed by RNA polymerase II as part of capped and polyadenylated primary transcripts (pri-miRNAs) that can be either protein-coding or non-coding. The primary transcript is cleaved by the Drosha ribonuclease III enzyme to produce an approximately 70-nt stem-loop precursor miRNA (pre-miRNA), which is further cleaved by the cytoplasmic Dicer ribonuclease to generate the mature miRNA and antisense miRNA star (miRNA*) products. The mature miRNA is incorporated into a RNA-induced silencing complex (RISC), which recognizes target mRNAs through imperfect base pairing with the miRNA and most commonly results in translational inhibition or destabilization of the target mRNA. The RefSeq represents the predicted microRNA stem-loop. [provided by RefSeq, Sep 2009] (NCBI Entrez Gene Database, 100302179)
Link: http://www.targetscan.org/cgi-bin/targetscan/vert_70/targetscan.cgi?mirg=hsa-miR-1270
